# malate metabolic process

Organism: Dictyostelium discoideum
Source: Gene Ontology annotations
Aspect: biological process
Evidence codes: IBA biological aspect of ancestor; IEA electronic annotation

The chemical reactions and pathways involving malate, the anion of hydroxybutanedioic acid, a chiral hydroxydicarboxylic acid. The (+) enantiomer is an important intermediate in metabolism as a component of both the TCA cycle and the glyoxylate cycle.

Genes annotated directly (4):
- fumH (fumarate hydratase): involved in, IBA
- mdhA (malate dehydrogenase): involved in, IEA; IBA
- mdhB (malate dehydrogenase): involved in, IEA; IBA
- mdhC (malate dehydrogenase): involved in, IEA; IBA

Identifier: GO:0006108
Synonyms: malate metabolism
Parent terms: is a dicarboxylic acid metabolic process
